# laryngeal squamous cell carcinoma

Organism: Rattus norvegicus
Source: Alliance of Genome Resources disease annotations
Evidence codes: IEA electronic annotation

A laryngeal carcinoma that has material basis in squamous cells.

Associated genes (24):
- Nat1 (N-acetyltransferase 1): implicated via orthology, IEA based on NAT2 (Hsa)
- Cat (catalase): marker via orthology, IEA based on CAT (Hsa)
- Mlh1 (mutL homolog 1): marker via orthology, IEA based on MLH1 (Hsa)
- Ptger2 (prostaglandin E receptor 2): marker via orthology, IEA based on PTGER2 (Hsa)
- Rela (RELA proto-oncogene, NF-kB subunit): marker via orthology, IEA based on RELA (Hsa)
- Mir31 (microRNA 31): marker via orthology, IEA based on MIR31 (Hsa)
- Plcg1 (phospholipase C, gamma 1): marker via orthology, IEA based on PLCG1 (Hsa)
- Ada (adenosine deaminase): marker via orthology, IEA based on ADA (Hsa)
- Mmp2 (matrix metallopeptidase 2): marker via orthology, IEA based on MMP2 (Hsa)
- Mir136 (microRNA 136): marker via orthology, IEA based on MIR136 (Hsa)
- Egfr (epidermal growth factor receptor): marker via orthology, IEA based on EGFR (Hsa)
- Nat2 (N-acetyltransferase 2): implicated via orthology, IEA based on NAT2 (Hsa)
- Nat3 (N-acetyltransferase 3): implicated via orthology, IEA based on NAT2 (Hsa)
- Cttn (cortactin): implicated via orthology, IEA based on CTTN (Hsa)
- Cdkn1a (cyclin-dependent kinase inhibitor 1A): marker via orthology, IEA based on CDKN1A (Hsa)
- Map2k4 (mitogen activated protein kinase kinase 4): marker via orthology, IEA based on MAP2K4 (Hsa)
- Cdc73 (cell division cycle 73): marker via orthology, IEA based on CDC73 (Hsa)
- Xdh (xanthine dehydrogenase): marker via orthology, IEA based on XDH (Hsa)
- Erbb4 (erb-b2 receptor tyrosine kinase 4): marker via orthology, IEA based on ERBB4 (Hsa)
- Erbb3 (erb-b2 receptor tyrosine kinase 3): marker via orthology, IEA based on ERBB3 (Hsa)
- Msh2 (mutS homolog 2): marker via orthology, IEA based on MSH2 (Hsa)
- Erbb2 (erb-b2 receptor tyrosine kinase 2): marker via orthology, IEA based on ERBB2 (Hsa)
- Foxl2 (forkhead box L2): marker via orthology, IEA based on FOXL2 (Hsa)
- Gpx1 (glutathione peroxidase 1): implicated via orthology, IEA based on GPX1 (Hsa) | marker via orthology, IEA based on GPX1 (Hsa)

Identifier: DOID:2876
Synonyms: epidermoid carcinoma of the larynx; squamous cell carcinoma of larynx
Parent terms: is a squamous cell carcinoma; is a laryngeal carcinoma
